Organism: Homo sapiens
Source: MSigDB 2026.2.Hs, GO biological process

Members (5):
- MAT2A (methionine adenosyltransferase 2A)
- MTOR (mechanistic target of rapamycin kinase)
- NFE2L2 (NFE2 like bZIP transcription factor 2)
- PRMT1 (protein arginine methyltransferase 1)
- SAMTOR (S-adenosylmethionine sensor upstream of mTORC1)

Gene set: GOBP_RESPONSE_TO_METHIONINE
response to methionine
Exact source: GO:1904640
